Organism: Homo sapiens
Source: DGIdb

Targets (4):
- GMNN (geminin DNA replication inhibitor): DTC
- KDM4A (lysine demethylase 4A): DTC
- HSP90AA1 (heat shock protein 90 alpha family class A member 1): DTC
- PAX8 (paired box 8): DTC

Compound: SJ000032151
